# apoptotic process

Organism: Aspergillus nidulans FGSC A4
Source: Gene Ontology annotations
Aspect: biological process
Evidence codes: IEA electronic annotation

A programmed cell death process which begins when a cell receives an internal (e.g. DNA damage) or external signal (e.g. an extracellular death ligand), and proceeds through a series of biochemical events (signaling pathway phase) which trigger an execution phase. The execution phase is the last step of an apoptotic process, and is typically characterized by rounding-up of the cell, retraction of pseudopodes, reduction of cellular volume (pyknosis), chromatin condensation, nuclear fragmentation (karyorrhexis), plasma membrane blebbing and fragmentation of the cell into apoptotic bodies. When the execution phase is completed, the cell has died.

Genes annotated directly (1):
- ANIA_01133 (Bax inhibitor-1 family protein): involved in, IEA

Further genes annotated to more specific terms (5):
ANIA_00394, ANIA_00403, ANIA_02185, ANIA_08525, ANIA_09315

Identifier: GO:0006915
Synonyms: apoptotic cell death; apoptotic programmed cell death; programmed cell death by apoptosis
Parent terms: is a programmed cell death
Child terms with annotated genes: apoptotic mitochondrial changes (4); execution phase of apoptosis (1)
